# 2,3-Dihydro-2-S-glutathionyl-3-hydroxy bromobenzene

Organism: Homo sapiens
Source: Harmonizome dataset HMDB Metabolites of Enzymes
Set type: metabolite
Association: protein-metabolite associations by manual literature curation
Measurement: association by literature curation

A peptide that has formula C16H22BrN3O7S. (Chemical Entities of Biological Interest Ontology, CHEBI_34228)

Genes (19):
GSTA2, GSTK1, GSTA5, GSTM4, GSTO2, GSTT1, GSTA4, GSTO1, GSTM3, GSTM5, GSTP1, GSTA3, MGST1, GSTM2, MGST2, GSTM1, MGST3, GSTT2B, GSTA1

Link: http://www.hmdb.ca/metabolites/HMDB60358
